Organism: Homo sapiens
Source: miEAA, GO Annotations indirect mature

microRNAs (5):
- hsa-let-7a-5p
- hsa-miR-7-5p
- hsa-miR-484
- hsa-miR-185-5p
- hsa-miR-30c-5p

microRNA set: regulation of relaxation of cardiac muscle (GO:1901897)
